Organism: Homo sapiens
Source: Enrichr library PFOCR Pathways 2023
Set type: genes read from a pathway figure of a published paper
Resource: https://pfocr.wikipathways.org/

Genes (15):
TSC2, IGF1R, FOXO1, MDM2, CDK4, RHEB, ERBB2, TCF7L2, PDK1, IGF1, EZH2, BTC, PDX1, APC, TSC1

Gene list: PMC6143874 F1
Study: PMC6143874
